Organism: Homo sapiens
Source: miEAA, GO Annotations indirect mature

microRNAs (639):
hsa-miR-376b-3p hsa-miR-134-5p hsa-miR-3127-3p hsa-miR-4422 hsa-miR-151a-5p hsa-miR-4706 hsa-miR-106b-3p hsa-miR-6828-5p hsa-miR-548j-3p hsa-miR-6848-5p hsa-miR-6853-3p hsa-miR-3189-5p hsa-miR-1301-3p hsa-miR-125b-2-3p hsa-miR-30c-1-3p hsa-miR-19a-5p hsa-miR-4664-5p hsa-miR-4644 hsa-miR-3913-3p hsa-miR-301b-5p hsa-miR-27a-3p hsa-miR-4781-5p hsa-miR-548av-3p hsa-miR-1229-3p hsa-miR-296-3p
hsa-miR-8485 hsa-miR-1233-5p hsa-miR-3663-5p hsa-miR-3147 hsa-miR-130b-5p hsa-miR-4749-3p hsa-miR-106b-5p hsa-miR-6855-3p hsa-miR-4781-3p hsa-miR-5585-3p hsa-let-7i-5p hsa-miR-4252 hsa-miR-8068 hsa-miR-125b-5p hsa-miR-548x-5p hsa-miR-6771-5p hsa-miR-4660 hsa-miR-8085 hsa-miR-5591-5p hsa-miR-374a-5p hsa-miR-6511a-5p hsa-miR-603 hsa-miR-4526 hsa-miR-1224-3p hsa-miR-6807-5p
hsa-miR-3166 hsa-miR-342-3p hsa-miR-3153 hsa-miR-15a-5p hsa-miR-744-3p hsa-miR-412-3p hsa-miR-6892-3p hsa-miR-5197-3p hsa-miR-6825-5p hsa-miR-4768-5p hsa-miR-129-2-3p hsa-miR-4524a-5p hsa-miR-302f hsa-miR-875-3p hsa-miR-4771 hsa-miR-34a-5p hsa-miR-491-5p hsa-miR-1827 hsa-miR-6085 hsa-miR-652-3p hsa-miR-940 hsa-miR-3129-5p hsa-miR-6794-5p hsa-miR-4698 hsa-miR-1915-3p
hsa-miR-4778-3p hsa-miR-371b-5p hsa-miR-6789-5p hsa-miR-6764-5p hsa-miR-6837-5p hsa-miR-4756-3p hsa-miR-4653-5p hsa-miR-6756-3p hsa-miR-6501-5p hsa-miR-4510 hsa-miR-1182 hsa-miR-548aw hsa-miR-548z hsa-miR-548aq-3p hsa-miR-518a-5p hsa-miR-6081 hsa-miR-4726-3p hsa-miR-4469 hsa-miR-5189-3p hsa-miR-1294 hsa-miR-4257 hsa-miR-4500 hsa-miR-615-3p hsa-miR-18a-3p hsa-miR-6813-5p
hsa-miR-6842-5p hsa-miR-106a-5p hsa-miR-128-3p hsa-miR-140-3p hsa-miR-590-5p hsa-miR-6746-3p hsa-miR-3184-5p hsa-miR-7854-3p hsa-miR-6834-5p hsa-miR-4675 hsa-miR-32-5p hsa-miR-4525 hsa-miR-1306-5p hsa-miR-6733-3p hsa-miR-3918 hsa-miR-6864-3p hsa-miR-196a-5p hsa-miR-4763-3p hsa-miR-671-5p hsa-miR-548aj-5p hsa-miR-4652-5p hsa-miR-6752-3p hsa-miR-5195-5p hsa-miR-4755-3p hsa-miR-4688
hsa-miR-17-3p hsa-miR-3940-5p hsa-miR-4689 hsa-miR-6730-3p hsa-miR-7704 hsa-miR-524-5p hsa-miR-513b-3p hsa-miR-92a-2-5p hsa-miR-186-5p hsa-miR-3155a hsa-miR-6503-5p hsa-miR-675-5p hsa-let-7c-5p hsa-miR-6820-5p hsa-miR-215-5p hsa-miR-3680-3p hsa-miR-5187-3p hsa-miR-185-3p hsa-miR-548g-3p hsa-miR-4306 hsa-miR-6731-5p hsa-miR-6720-5p hsa-miR-4685-5p hsa-miR-497-5p hsa-miR-4747-5p
hsa-miR-3124-3p hsa-miR-4284 hsa-miR-10b-5p hsa-miR-6832-3p hsa-miR-1913 hsa-miR-17-5p hsa-miR-1-3p hsa-miR-6759-5p hsa-miR-6814-5p hsa-miR-4524a-3p hsa-miR-605-3p hsa-miR-1237-5p hsa-miR-5584-5p hsa-miR-4778-5p hsa-miR-1224-5p hsa-miR-4662b hsa-miR-6769a-5p hsa-miR-2052 hsa-miR-221-3p hsa-miR-1296-5p hsa-let-7a-5p hsa-miR-616-3p hsa-miR-642a-5p hsa-miR-5681a hsa-miR-4755-5p
hsa-miR-9-3p hsa-miR-3689d hsa-miR-1273h-3p hsa-miR-597-3p hsa-miR-15b-5p hsa-miR-4753-3p hsa-miR-1178-5p hsa-miR-4524b-5p hsa-miR-3183 hsa-miR-4513 hsa-miR-6745 hsa-miR-130b-3p hsa-miR-3616-5p hsa-miR-6792-3p hsa-miR-1236-3p hsa-miR-6737-5p hsa-miR-346 hsa-miR-4302 hsa-miR-373-5p hsa-miR-654-5p hsa-miR-1252-3p hsa-miR-6784-3p hsa-miR-216b-5p hsa-miR-6865-3p hsa-miR-4772-5p
hsa-miR-6511a-3p hsa-miR-6851-5p hsa-miR-302c-3p hsa-let-7b-5p hsa-miR-1253 hsa-miR-6821-3p hsa-miR-149-3p hsa-miR-6862-3p hsa-miR-424-5p hsa-miR-5589-5p hsa-miR-4287 hsa-miR-2054 hsa-miR-6751-5p hsa-miR-4716-3p hsa-miR-607 hsa-miR-103a-3p hsa-miR-3942-3p hsa-miR-6086 hsa-miR-185-5p hsa-miR-1910-3p hsa-miR-7855-5p hsa-miR-30a-3p hsa-miR-4300 hsa-miR-139-5p hsa-miR-4310
hsa-miR-548ah-3p hsa-miR-6753-3p hsa-miR-7107-3p hsa-miR-4758-3p hsa-miR-3158-5p hsa-miR-766-3p hsa-miR-6729-3p hsa-miR-494-3p hsa-miR-548t-5p hsa-miR-527 hsa-miR-20b-5p hsa-miR-4711-5p hsa-miR-608 hsa-miR-6780a-3p hsa-miR-759 hsa-miR-19b-1-5p hsa-miR-296-5p hsa-miR-6756-5p hsa-miR-320b hsa-miR-7156-3p hsa-miR-4668-5p hsa-miR-30a-5p hsa-miR-423-5p hsa-miR-4423-5p hsa-miR-1299
hsa-miR-6165 hsa-miR-6859-3p hsa-miR-6793-5p hsa-miR-1205 hsa-miR-222-3p hsa-miR-4436b-3p hsa-miR-1227-3p hsa-miR-372-5p hsa-miR-301a-5p hsa-miR-93-3p hsa-miR-6747-5p hsa-miR-23a-3p hsa-miR-761 hsa-miR-6769b-5p hsa-miR-142-3p hsa-miR-2276-3p hsa-miR-4723-5p hsa-miR-7106-5p hsa-miR-122-5p hsa-miR-6778-5p hsa-miR-21-5p hsa-miR-877-3p hsa-miR-26a-1-3p hsa-miR-106a-3p hsa-miR-4323
hsa-miR-764 hsa-miR-580-3p hsa-miR-6515-3p hsa-miR-744-5p hsa-miR-1178-3p hsa-miR-570-3p hsa-miR-6871-5p hsa-miR-20a-5p hsa-miR-934 hsa-miR-7843-5p hsa-miR-3679-5p hsa-miR-3660 hsa-miR-4485-5p hsa-miR-6873-5p hsa-miR-1185-5p hsa-miR-98-5p hsa-miR-211-5p hsa-miR-1207-5p hsa-miR-30d-5p hsa-miR-760 hsa-miR-6850-3p hsa-miR-193b-3p hsa-miR-6509-5p hsa-miR-4701-5p hsa-miR-3914
hsa-miR-624-3p hsa-miR-199b-3p hsa-miR-5194 hsa-miR-30b-5p hsa-miR-6857-3p hsa-miR-6128 hsa-let-7d-5p hsa-miR-7110-5p hsa-miR-548am-3p hsa-miR-6090 hsa-miR-6133 hsa-miR-6840-3p hsa-miR-6875-5p hsa-miR-192-5p hsa-miR-155-5p hsa-miR-513a-5p hsa-miR-550b-2-5p hsa-miR-6738-5p hsa-miR-31-5p hsa-miR-361-5p hsa-miR-3910 hsa-miR-526b-5p hsa-miR-5003-3p hsa-miR-5047 hsa-miR-196b-5p
hsa-miR-6812-5p hsa-miR-548f-5p hsa-miR-30e-3p hsa-miR-7157-5p hsa-miR-3928-5p hsa-miR-519d-3p hsa-miR-1293 hsa-miR-6873-3p hsa-miR-8069 hsa-miR-6727-3p hsa-miR-149-5p hsa-miR-6743-5p hsa-miR-3175 hsa-miR-92a-3p hsa-miR-214-3p hsa-miR-6846-3p hsa-miR-25-3p hsa-miR-4458 hsa-miR-4488 hsa-miR-371a-5p hsa-miR-342-5p hsa-miR-6733-5p hsa-miR-16-5p hsa-miR-4741 hsa-miR-5010-5p
hsa-miR-6716-5p hsa-miR-5196-5p hsa-miR-646 hsa-miR-6131 hsa-miR-6739-5p hsa-miR-6788-5p hsa-miR-4699-3p hsa-miR-651-5p hsa-miR-4446-5p hsa-miR-619-5p hsa-miR-30c-2-3p hsa-miR-450a-1-3p hsa-miR-195-5p hsa-miR-519a-3p hsa-miR-6129 hsa-miR-4455 hsa-miR-2467-3p hsa-miR-4745-5p hsa-miR-3613-3p hsa-miR-6777-5p hsa-miR-6804-5p hsa-let-7f-5p hsa-miR-299-3p hsa-miR-6867-3p hsa-miR-3612
hsa-let-7e-5p hsa-miR-676-5p hsa-miR-376a-3p hsa-miR-4680-3p hsa-miR-4472 hsa-miR-5692a hsa-miR-30e-5p hsa-miR-6782-3p hsa-miR-5588-3p hsa-miR-455-3p hsa-miR-885-3p hsa-miR-3915 hsa-let-7g-5p hsa-miR-4481 hsa-miR-4772-3p hsa-miR-320a-3p hsa-miR-107 hsa-miR-92b-5p hsa-miR-6516-5p hsa-miR-4311 hsa-miR-6838-5p hsa-miR-6798-5p hsa-miR-4507 hsa-miR-1180-3p hsa-miR-5089-5p
hsa-miR-4427 hsa-miR-92b-3p hsa-miR-8063 hsa-miR-6826-5p hsa-miR-6827-5p hsa-miR-6796-5p hsa-miR-4795-5p hsa-miR-6885-3p hsa-miR-4697-5p hsa-miR-519b-3p hsa-miR-4723-3p hsa-miR-3619-5p hsa-miR-4701-3p hsa-miR-4722-3p hsa-miR-93-5p hsa-miR-4426 hsa-miR-6803-5p hsa-miR-26a-2-3p hsa-miR-324-3p hsa-miR-4728-5p hsa-miR-3646 hsa-miR-1179 hsa-miR-4452 hsa-miR-6843-3p hsa-miR-26b-5p
hsa-miR-3616-3p hsa-miR-9-5p hsa-miR-610 hsa-miR-3143 hsa-miR-3151-5p hsa-miR-616-5p hsa-miR-6769b-3p hsa-miR-503-5p hsa-miR-3934-5p hsa-miR-486-3p hsa-miR-4259 hsa-miR-204-5p hsa-miR-1262 hsa-miR-5698 hsa-miR-4749-5p hsa-miR-3127-5p hsa-miR-6759-3p hsa-miR-3934-3p hsa-miR-4316 hsa-miR-484 hsa-miR-6890-3p hsa-miR-877-5p hsa-miR-5094 hsa-miR-606 hsa-miR-202-3p
hsa-miR-548x-3p hsa-miR-4651 hsa-miR-548h-3p hsa-miR-573 hsa-miR-6748-5p hsa-miR-383-5p hsa-miR-1914-3p hsa-miR-449a hsa-miR-489-3p hsa-miR-7-5p hsa-miR-125a-3p hsa-miR-6077 hsa-miR-3121-5p hsa-miR-30c-5p hsa-miR-1227-5p hsa-miR-1289 hsa-miR-4527 hsa-miR-6833-3p hsa-miR-4632-3p hsa-miR-335-5p hsa-miR-4764-5p hsa-miR-6879-5p hsa-miR-378a-5p hsa-miR-6778-3p hsa-miR-4632-5p
hsa-miR-548d-3p hsa-miR-1250-3p hsa-miR-4662a-5p hsa-miR-4674 hsa-miR-1228-5p hsa-miR-363-5p hsa-miR-1247-3p hsa-miR-34c-5p hsa-miR-375-3p hsa-miR-6742-5p hsa-miR-548az-5p hsa-miR-6130 hsa-miR-4665-5p hsa-miR-339-5p hsa-miR-30d-3p hsa-miR-4480 hsa-miR-18a-5p hsa-miR-4328 hsa-miR-625-5p hsa-miR-1275 hsa-miR-6870-5p hsa-miR-4440 hsa-miR-183-5p hsa-miR-548bb-3p hsa-miR-4524b-3p
hsa-miR-103b hsa-miR-510-3p hsa-miR-4722-5p hsa-miR-4663 hsa-miR-29b-1-5p hsa-miR-526b-3p hsa-miR-3154 hsa-miR-6734-5p hsa-miR-623 hsa-miR-129-1-3p hsa-miR-5006-3p hsa-miR-449b-3p hsa-miR-8055 hsa-miR-1238-5p hsa-miR-6726-5p hsa-miR-124-3p hsa-miR-507 hsa-miR-3126-5p hsa-miR-6752-5p hsa-miR-4260 hsa-miR-6819-5p hsa-miR-6127 hsa-miR-557 hsa-miR-302c-5p hsa-miR-4483
hsa-miR-6875-3p hsa-miR-9500 hsa-miR-501-5p hsa-miR-3155b hsa-miR-4639-3p hsa-miR-3672 hsa-miR-6895-5p hsa-miR-6809-3p hsa-miR-146a-3p hsa-miR-7515 hsa-miR-519c-3p hsa-miR-6806-3p hsa-miR-6790-3p hsa-miR-6089 hsa-miR-4691-5p hsa-miR-6746-5p hsa-miR-650 hsa-miR-4758-5p hsa-miR-25-5p hsa-miR-4731-5p hsa-miR-33a-5p hsa-miR-199a-3p hsa-miR-6846-5p hsa-miR-1184 hsa-miR-6766-5p
hsa-miR-541-3p hsa-miR-6817-3p hsa-miR-3136-5p hsa-miR-6743-3p hsa-miR-3141 hsa-miR-6721-5p hsa-miR-552-3p hsa-miR-6770-5p hsa-miR-29b-3p hsa-miR-6512-3p hsa-miR-6881-3p hsa-miR-2276-5p hsa-miR-6506-5p hsa-miR-942-3p hsa-miR-6878-5p hsa-miR-3921 hsa-miR-218-5p hsa-miR-450b-5p hsa-miR-6835-5p hsa-miR-4447 hsa-miR-216b-3p hsa-miR-548aj-3p hsa-miR-6719-3p hsa-miR-571 hsa-miR-224-5p
hsa-miR-6134 hsa-miR-124-5p hsa-miR-3193 hsa-miR-129-5p hsa-miR-183-3p hsa-miR-6848-3p hsa-miR-5699-5p hsa-miR-330-3p hsa-miR-3118 hsa-miR-636 hsa-miR-4647 hsa-miR-6886-5p hsa-miR-7111-3p hsa-miR-548ae-3p hsa-miR-6785-5p hsa-miR-6499-3p hsa-miR-7974 hsa-miR-588 hsa-miR-589-3p hsa-miR-7109-5p hsa-miR-153-3p hsa-miR-4433b-3p hsa-miR-449b-5p hsa-miR-4796-3p hsa-miR-1468-3p
hsa-miR-6883-5p hsa-miR-6511b-3p hsa-miR-27b-3p hsa-miR-127-5p hsa-miR-197-3p hsa-miR-548c-3p hsa-miR-6741-5p hsa-miR-4435 hsa-miR-3926 hsa-miR-6735-5p hsa-miR-3605-5p hsa-miR-4685-3p hsa-miR-920 hsa-miR-302a-5p hsa-miR-548ac hsa-miR-193a-3p hsa-miR-92a-1-5p hsa-miR-7111-5p hsa-miR-520f-3p hsa-miR-377-5p hsa-miR-6736-5p hsa-miR-708-5p hsa-miR-19b-2-5p hsa-miR-6835-3p hsa-miR-7113-3p
hsa-miR-6849-3p hsa-miR-24-3p hsa-miR-766-5p hsa-miR-1206 hsa-miR-520d-5p hsa-miR-4437 hsa-miR-4439 hsa-miR-548g-5p hsa-miR-6858-5p hsa-miR-3928-3p hsa-miR-6889-5p hsa-miR-4466 hsa-miR-4670-3p hsa-miR-7110-3p

microRNA set: histone H3-K4 methylation (GO:0051568)
